node of ranvier
Homo sapiens, Harmonizome dataset COMPARTMENTS Text-mining Protein Localization Evidence Scores

An axon part that is a gap in the myelin where voltage-gated sodium channels cluster and saltatory conduction is executed. (Gene Ontology, GO_0033268)

Set type: cellular component
Association: protein-cellular component associations from automated text-mining of biomedical literature
Measurement: association by text-mining

Genes (63):
- NFASC (neurofascin)
- CNTNAP1 (contactin associated protein 1)
- ANK3 (ankyrin 3)
- GLDN (gliomedin)
- SCN8A (sodium voltage-gated channel alpha subunit 8)
- MARCHF7 (membrane associated ring-CH-type finger 7)
- NRCAM (neuronal cell adhesion molecule)
- CNTN2 (contactin 2)
- GAL3ST1 (galactose-3-O-sulfotransferase 1)
- KCNQ3 (potassium voltage-gated channel subfamily Q member 3)
- ANK2 (ankyrin 2)
- KCNA2 (potassium voltage-gated channel subfamily A member 2)
- ANK1 (ankyrin 1)
- ERMN (ermin)
- DRP2 (dystrophin related protein 2)
- MAG (myelin associated glycoprotein)
- KCNQ2 (potassium voltage-gated channel subfamily Q member 2)
- KCNA5 (potassium voltage-gated channel subfamily A member 5)
- PMP22 (peripheral myelin protein 22)
- SBF2 (SET binding factor 2)
- TNC (tenascin C)
- TNR (tenascin R)
- CLDN19 (claudin 19)
- GJC2 (gap junction protein gamma 2)
- SCN1B (sodium voltage-gated channel beta subunit 1)
- RTN4R (reticulon 4 receptor)
- SH3TC2 (SH3 domain and tetratricopeptide repeats 2)
- CNTNAP2 (contactin associated protein 2)
- OMG (oligodendrocyte myelin glycoprotein)
- KCNA1 (potassium voltage-gated channel subfamily A member 1)
- MTMR2 (myotubularin related protein 2)
- SEPTIN11 (septin 11)
- MAP1S (microtubule associated protein 1S)
- MOG (myelin oligodendrocyte glycoprotein)
- TNFSF13B (TNF superfamily member 13b)
- SPTBN4 (spectrin beta, non-erythrocytic 4)
- ITPR2 (inositol 1,4,5-trisphosphate receptor type 2)
- CD200 (CD200 molecule)
- SEPTIN6 (septin 6)
- EPB41L2 (erythrocyte membrane protein band 4.1 like 2)
- VCAN (versican)
- ST8SIA2 (ST8 alpha-N-acetyl-neuraminide alpha-2,8-sialyltransferase 2)
- NCAN (neurocan)
- OGT (O-linked N-acetylglucosamine (GlcNAc) transferase)
- CNP (2',3'-cyclic nucleotide 3' phosphodiesterase)
- EZR (ezrin)
- BCAN (brevican)
- AKR1B1 (aldo-keto reductase family 1 member B)
- NCAM1 (neural cell adhesion molecule 1)
- PTPRZ1 (protein tyrosine phosphatase receptor type Z1)
- AQP4 (aquaporin 4)
- ADCY6 (adenylate cyclase 6)
- SPTAN1 (spectrin alpha, non-erythrocytic 1)
- MBP (myelin basic protein)
- GALC (galactosylceramidase)
- SCN3A (sodium voltage-gated channel alpha subunit 3)
- MPZ (myelin protein zero)
- ALPG (alkaline phosphatase, germ cell)
- ALPP (alkaline phosphatase, placental)
- ALPL (alkaline phosphatase, biomineralization associated)
- DLG4 (discs large MAGUK scaffold protein 4)
- MMD (monocyte to macrophage differentiation associated)
- DNAH8 (dynein axonemal heavy chain 8)
